iModulon: SigK iModulon
Species: Mycobacterium tuberculosis H37Rv
Database: iModulonDB, dataset modulome
Regulator: sigK
Function: Sigma Factor involved in the production of antigenic proteins
Category: Unknown Function
Overlap with the known regulon: precision 41%, recall 88%
Method: independent component analysis of an RNA expression compendium
Expression variance explained: 0.32%

Member genes:
- Rv0446c: transmembrane protein [Post-translational modification, protein turnover,and chaperones]
- ufaA1 (Rv0447c): cyclopropane-fatty-acyl-phospholipid synthase UfaA [Cell wall/membrane/envelope biogenesis]
- Rv0448c: hypothetical protein [Function unknown]
- Rv0449c: hypothetical protein [Function unknown]
- mpt83 (Rv2873): cell surface lipoprotein [Cell wall/membrane/envelope biogenesis]
- dipZ (Rv2874): integral membrane C-type cytochrome biogenesis protein DipZ [Energy production and conversion]
- mpt70 (Rv2875): major secreted immunogenic protein Mpt70 [Cell wall/membrane/envelope biogenesis]
- Rv2876: transmembrane protein [Function unknown]
